Tracheobronchomalacia
Homo sapiens, DisGeNET, all sources

UMLS: C0340231
Class: Disease or Syndrome

Score 0.1 to 0.3 (4):
SLC26A2, IDS, RAC1, SOX9

Score below 0.1, mostly text-mined (2):
- FBN1 (fibrillin 1)
- HNF4A (hepatocyte nuclear factor 4 alpha)
